GO term: GPI-anchor transamidase complex
Species: Homo sapiens
Database: Gene Ontology annotations
Description: An enzyme complex which in humans and yeast consists of at least five proteins; for example, the complex contains GAA1, GPI8, PIG-S, PIG-U, and PIG-T in human, and Gaa1p, Gab1p, Gpi8p, Gpi16p, and Gpi17p in yeast. Catalyzes the posttranslational attachment of the carboxy-terminus of a precursor protein to a GPI-anchor.
Identifier: GO:0042765
Synonyms: GPIT complex
Parent terms: is a caspase complex; is a membrane protein complex; is a endoplasmic reticulum protein-containing complex; is a transferase complex; part of endoplasmic reticulum membrane
Aspect: cellular component
Evidence codes: IBA biological aspect of ancestor; IDA direct assay; IEA electronic annotation; IMP mutant phenotype; IPI physical interaction; TAS traceable author statement

Genes annotated directly (5):
- PIGT (phosphatidylinositol glycan anchor biosynthesis class T): part of, IDA PMID:11483512; IDA PMID:12582175; IDA PMID:12802054; IPI PMID:12802054; 7 more
- PIGK (phosphatidylinositol glycan anchor biosynthesis class K): part of, IMP PMID:10793132; IDA PMID:11483512; IDA PMID:12582175; IDA PMID:12802054; 7 more
- PIGU (phosphatidylinositol glycan anchor biosynthesis class U): part of, IDA PMID:12802054; IPI PMID:12802054; IDA PMID:34576938; IDA PMID:35165458; 4 more
- PIGS (phosphatidylinositol glycan anchor biosynthesis class S): part of, IDA PMID:11483512; IDA PMID:12582175; IDA PMID:12802054; IPI PMID:12802054; 7 more
- GPAA1 (glycosylphosphatidylinositol anchor attachment 1): part of, IDA PMID:11483512; IDA PMID:12582175; IDA PMID:12802054; IPI PMID:12802054; 9 more
